Relations of Homo sapiens ZYG11A in curated interaction databases, through Pathway Commons

ZYG11A interacts with ATF6 (BioGRID) [PMID 33961781]; BMERB1 (IntAct/BioGRID) [PMID 28514442, 33961781]; BRCA2 (BioGRID) [PMID 27433848]; FEZ1 (IntAct/BioGRID) [PMID 28514442, 33961781]; HNRNPH1 (BioGRID) [PMID 26760575]; HOXB2 (BioGRID) [PMID 33961781]; KRT38 (BioGRID) [PMID 33961781]; PPP4R1L (BioGRID) [PMID 33961781]; SIKE1 (BioGRID) [PMID 33961781]; ZNF169 (IntAct/BioGRID) [PMID 28514442, 33961781]; ZNF264 (IntAct/BioGRID) [PMID 28514442, 33961781]; ZNF418 (BioGRID) [PMID 33961781]; ZNF460 (BioGRID) [PMID 33961781]; ZNF483 (IntAct/BioGRID) [PMID 28514442, 33961781]; ZNF484 (BioGRID) [PMID 33961781]; ZNF547 (BioGRID) [PMID 33961781]; ZNF695 (IntAct/BioGRID) [PMID 28514442, 33961781]; ZNF738 (BioGRID) [PMID 33961781]; ZNF776 (BioGRID) [PMID 33961781].